# ZBTB11 (zinc finger and BTB domain containing 11)

Organism: Homo sapiens
Source: ChEA3, Enrichr query co-occurrence library
Content: the 300 genes that most often appear with the factor in gene lists submitted for enrichment analysis

Co-occurring genes (299):
NCOA3, EGR1, BHLHE40, RANBP2, EPRS1, PDPK1, CHD1, COLEC11, SRCAP, BTAF1, JMJD1C, AFF4, ARID4B, NUP153, MBNL1, NIPBL, PRP4K, XPO1, PHIP, SMARCA5, FEM1C, HNRNPU, ATRX, NUFIP2, INSL6,
SMG1, OSBPL8, LCOR, MED13, PPP1R12A, PCF11, ANKRD12, HOOK2, MGAM, BCLAF1, POLR1G, ARID5B, GTPBP4, DDX21, LARP4, MATR3, ERBIN, KMT2C, BRWD1, CPEB4, DUSP12, RB1CC1, CLTC, TRAF3, CHD6,
TOP1, MIER3, AHCTF1, POLR1B, CHORDC1, TNPO1, ZNF148, EEA1, YTHDF3, TSC22D2, ZNF292, SLC38A2, HSPH1, ASH1L, MCM2, RICTOR, HECA, LUC7L3, SBNO1, BAZ1A, PTPN18, TFRC, DDR2, NFAT5, UBR5,
USP9X, ARRDC3, PRRC2C, PRNP, SACM1L, SF3B1, PNISR, AURKB, ROCK2, SKIL, ARID4A, DDX3X, DHX15, CEP350, HSPA8, SMCHD1, TRIM33, HOOK1, SP3, UBE3A, CHD9, FNIP1, YTHDC1, SIRT1, AZIN1,
DMTF1, CDK17, NRIP1, ATF3, ZFC3H1, DNAJB4, PIK3C2A, TAOK1, DMXL1, KLHL24, PPP1R15B, LYSMD3, CREBRF, PHC3, USP34, JUN, CEBPZ, SETD2, ARHGAP5, HIF1A, EIF6, RBM39, DUSP6, ATP13A3, GLS2,
GNPDA1, EIF5, ZMYM2, EDEM3, NOP58, ARL5B, NAA50, FNDC3A, EFNA2, HIPK3, CHD2, FOS, NR3C1, HECTD1, SLC4A7, INTS6, LRRC58, FOXN2, RBBP6, OTUD4, ATAD2B, IFRD1, CCNT2, KLF6, ZBTB41,
HSPA5, ZNF638, DENND4A, PIK3R1, LTN1, IL6ST, TASOR2, DNAJA1, HYCC2, DHX36, PDS5A, HSP90AA1, KLF10, MYC, INSL3, RBM25, RASA1, MORC3, KIF5B, KPNA4, TMF1, HMGCR, EP300, MCL1, IVNS1ABP,
KDM3A, WNK1, OGT, SCAF11, BRIP1, ARIH1, STAG2, IDI1, NAA15, UBA6, ATP2A2, MYCBP2, UBR3, SMC3, PITRM1, GPBP1, IRS2, LRIG1, JUNB, PTP4A1, TIPARP, NR1D2, BBX, EIF4A2, TPR,
SLC20A1, PIK3CA, PXDN, SNX13, TOGARAM1, ATP11B, CLK4, MAP3K2, VPS13C, PAPOLA, PJA2, OGA, CUL3, BAZ2B, RSRC2, IPO7, MAPK6, XRN1, PHF3, KMT2E, SPAG9, MIB1, NEMF, MTDH, EPC2,
CHD7, TRIP11, SRSF11, RSF1, MAP3K1, CAPRIN1, DNAJB1, FBXO11, SMC4, HNRNPA2B1, ACAP2, BIRC6, SRSF7, YOD1, SFPQ, KLF9, CLOCK, PDS5B, PTPN12, REV3L, PKN2, PUM2, PNN, CCNT1, CTDSP2,
CREB1, G3BP2, RPS6KA3, ASCC3, BPTF, ROCK1, NPAT, ATM, HIVEP2, WSB1, LNPEP, TRAPPC8, COPS2, PIGU, ZZZ3, KDM7A, TBC1D15, CEP170, BOD1L1, ETNK1, DEK, ELL2, ZFR, ATP2B1, HSPA13,
PRPF40A, RSBN1, DNTTIP2, PANK3, LYST, SON, APC, CDC50A, ARFGEF1, FNDC3B, KLF4, RASA2, CCL14, CAND1, HOMER1, AKAP11, AGO2, BRD2, UPF2, USP47, NAMPT, PBRM1, OXR1, FYN
